Relations of Homo sapiens PSPC1 in MSigDB transcription factor motif sets, through Pathway Commons

PSPC1 has its expression controlled by NRF1; YY1.